# hyposulfatemia with skeletal dysplasia

Organism: Rattus norvegicus
Source: Alliance of Genome Resources disease annotations
Evidence codes: IEA electronic annotation

An inherited metabolic disorder characterized by reduced plasma sulfate levels, increased urinary sulfate excretion, and skeletal dysplasia, including proportionate short stature, epiphyseal abnormalities and metaphyseal flaring, and vertebral irregularities with kyphosis, lordosis, or scoliosis that has material basis in homozygous or compound heterozygous mutation in the SLC13A gene on chromosome 7q31.

Associated genes (1):
- Slc13a1 (solute carrier family 13 member 1): implicated via orthology, IEA based on SLC13A1 (Hsa)

Identifier: DOID:0070795
Synonyms: HSSD
Parent terms: is a autosomal recessive disease; is a spondyloepimetaphyseal dysplasia; is a inherited metabolic disorder
